# CHN1

Organism: Homo sapiens
Source: Harmonizome dataset Pathway Commons Protein-Protein Interactions
Set type: interacting protein
Association: protein-protein associations from low-throughput or high-throughput protein-protein interaction data
Measurement: association by data aggregation

chimerin 1. This gene encodes GTPase-activating protein for ras-related p21-rac and a phorbol ester receptor. It is predominantly expressed in neurons, and plays an important role in neuronal signal-transduction mechanisms. Mutations in this gene are associated with Duane's retraction syndrome 2 (DURS2). Alternatively spliced transcript variants encoding different isoforms have been described for this gene. [provided by RefSeq, Apr 2011] (NCBI Entrez Gene Database, 1123)

Genes (30):
TGFBR1, RAC2, RPS3A, RHOT2, GTF3C1, RHOB, ERBB2, RHOJ, RHOD, RHOBTB1, RHOH, RAC1, ACVR1, RHOBTB2, MAPK8IP2, RHOQ, RHOG, RHOU, BMPR1B, RAC3, CDK5, CDC42, RHOT1, CDK5R1, RHOC,
NCK2, CDK5R2, RHOA, RHOF, RHOV

Link: http://www.ncbi.nlm.nih.gov/gene/1123
